Organism: Rattus norvegicus
Source: miEAA, GO Annotations indirect mature

microRNAs (38):
rno-miR-27b-3p, rno-miR-103-3p, rno-miR-124-3p, rno-miR-203a-3p, rno-miR-30c-5p, rno-miR-31a-5p, rno-miR-133a-5p, rno-miR-132-3p, rno-miR-145-5p, rno-miR-93-5p, rno-miR-7b, rno-miR-30a-5p, rno-miR-206-3p, rno-miR-133a-3p, rno-miR-135a-5p, rno-miR-503-5p, rno-miR-133b-3p, rno-miR-181a-5p, rno-miR-146b-5p, rno-miR-338-3p, rno-miR-290, rno-miR-212-3p, rno-miR-27a-3p, rno-miR-107-3p, rno-miR-34a-5p,
rno-miR-383-5p, rno-miR-190a-5p, rno-miR-127-3p, rno-miR-7a-5p, rno-miR-1-3p, rno-miR-19b-3p, rno-miR-101a-3p, rno-miR-208b-3p, rno-miR-23b-5p, rno-miR-9a-5p, rno-miR-363-3p, rno-miR-29a-3p, rno-miR-146a-5p

microRNA set: sequence-specific double-stranded DNA binding (GO:1990837)
